Relations of Homo sapiens CDH6 in MSigDB transcription factor motif sets, through Pathway Commons

CDH6 has its expression controlled by ALX1; CDC5L; ESRRA; FOXA1; FOXO4; GFI1; HNF4A; IRF1; LEF1; MAZ; NKX2-1; NR3C1; ONECUT1; PCBP1; POU2F1; REPIN1; TAL1; TCF3; TFAP4; TLX2; TRAF4; VSX1; YY1; ZBTB18; ZEB1.